GO term: syndecan binding
Species: Homo sapiens
Database: Gene Ontology annotations
Description: Binding to syndecan, an integral membrane proteoglycan (250-300 kDa) associated largely with epithelial cells.
Identifier: GO:0045545
Parent terms: is a proteoglycan binding
Aspect: molecular function
Evidence codes: IBA biological aspect of ancestor; IDA direct assay; IEA electronic annotation; IPI physical interaction; ISS sequence or structural similarity; NAS non-traceable author statement

Genes annotated directly (6):
- HPSE (heparanase): enables, IDA PMID:15292202
- CHRD (chordin): enables, IEA
- SDCBP (syndecan binding protein): enables, IPI with SDC2 PMID:18256285; IPI with SDC2 PMID:22660413; NAS PMID:9391086; IBA
- GPNMB (glycoprotein nmb): enables, IPI with SDC4 PMID:19350579
- TNC (tenascin C): enables, IDA PMID:8769660
- SEMA5A (semaphorin 5A): enables, ISS (has input UniProtKB:P33671)
